Organism: Homo sapiens
Source: Harmonizome dataset HMDB Metabolites of Enzymes
Set type: metabolite
Association: protein-metabolite associations by manual literature curation
Measurement: association by literature curation

Genes (34):
APOC3, PNLIPRP1, DGAT2, APOB, CES1, CEL, CPT1A, LIPA, PNPLA3, MOGAT3, CD36, LIPF, PNLIPRP2, MTTP, LIPG, APOA5, PNPLA4, LIPC, CPT2, LPL, CPT1B, PLB1, SLC27A1, MOGAT2, APOE,
LIPE, APOA4, MOGAT1, PNLIP, APOA1, DGAT1, MGLL, CETP, P4HB

Set: TG(20:3(5Z,8Z,11Z)/24:1(15Z)/22:6(4Z,7Z,10Z,13Z,16Z,19Z))
Link: http://www.hmdb.ca/metabolites/HMDB51137
